Organism: Homo sapiens
Source: Harmonizome dataset NURSA Protein-Protein Interactions
Set type: interacting protein
Association: protein-protein associations by co-occurrence of proteins in complexes recovered using IP-MS
Measurement: protein complex by immuno-precipitation followed by mass spectrometry

Genes (14):
OGDH, OGDHL, PDHA1, PDHB, DNAH2, EDC4, DLAT, ACACA, KGD4, DBT, NAP1L1, SPACA7, NUDCD3, ARNT

Gene list: DLD
dihydrolipoamide dehydrogenase. This gene encodes a member of the class-I pyridine nucleotide-disulfide oxidoreductase family. The encoded protein has been identified as a moonlighting protein based on its ability to perform mechanistically distinct functions. In homodimeric form, the encoded protein functions as a dehydrogenase and is found in several multi-enzyme complexes that regulate energy metabolism. However, as a monomer, this protein can function as a protease. Mutations in this gene have been identified in patients with E3-deficient maple syrup urine disease and lipoamide dehydrogenase deficiency. Alternative splicing results in multiple transcript variants. [provided by RefSeq, Jan 2014] (NCBI Entrez Gene Database, 1738)
Link: http://www.ncbi.nlm.nih.gov/gene/1738
